Gene list: positive regulation of actin filament bundle assembly
Species: Homo sapiens
Database: Harmonizome dataset GO Biological Process Annotations
Description: Any process that activates or increases the frequency, rate or extent of the assembly of actin filament bundles. (Gene Ontology, GO_0032233)
Link: http://amigo.geneontology.org/amigo/term/GO:0032233
Set type: biological process
Association: gene-biological process associations from curated gene annotations
Measurement: association by literature curation

Genes (42):
APOA1, ARHGEF10, ARHGEF15, BAG4, BRAF, CARMIL1, CCN2, EPHA1, EVL, FHOD1, GPR65, ITGB1BP1, KISS1R, LIMK1, MTOR, MTSS1, MYOC, NF2, NOX4, PAK1, PFN1, PFN2, PLEK, PPM1E, PPM1F,
RAC1, RAPGEF3, RGCC, RHOA, S100A10, SDC4, SERPINF2, SFRP1, SMAD3, SORBS3, SYNPO, TAC1, TACR1, TPM1, VIL1, WNT11, WNT4
